# Very-long-chain 3-oxoacyl-coa reductases (VLCOCR)

Organism: Drosophila melanogaster
Source: FlyBase gene groups

Members (5):
CG13284, CG31809, CG31810, CG6012, spidey

Identifier: FBgg0002085
Parent terms: subgroup of Ch-oh oxidoreductases, nad or nadp as acceptor (OXRNAD)
